GO term: histone H3K18 deacetylase activity, NAD-dependent
Species: Rattus norvegicus
Database: Gene Ontology annotations
Description: Catalysis of the reaction: histone H3 N6-acetyl-L-lysine (position 18) + NAD+ + H2O = histone H3 L-lysine (position 18) + 2''-O-acetyl-ADP-D-ribose + nicotinamide. This reaction transfers an acetyl group attached to a lysine residue in H3K18 to NAD, producing nicotinamide.
Identifier: GO:0097372
Synonyms: NAD-dependent histone deacetylase activity (H3-K18 specific); NAD-dependent histone H3-K18 deacetylase activity; NAD-dependent histone H3K18 deacetylase activity
Parent terms: is a histone deacetylase activity, NAD-dependent; is a histone H3K deacetylase activity
Aspect: molecular function
Evidence codes: IBA biological aspect of ancestor; IEA electronic annotation; ISO sequence orthology; ISS sequence or structural similarity

Genes annotated directly (2):
- Sirt7 (sirtuin 7): enables, ISS; IBA; IEA; ISO
- Sirt6 (sirtuin 6): enables, IEA; ISO
